Organism: Canis lupus familiaris
Source: Gene Ontology annotations
Aspect: biological process
Evidence codes: IEA electronic annotation

Genes annotated directly (2):
- CNTN2 (contactin 2): involved in, IEA
- KCNIP2: involved in, IEA

GO term: clustering of voltage-gated potassium channels
The process in which voltage-gated potassium channels become localized together in high densities. In animals, voltage-gated potassium (Kv) channels are clustered beneath the myelin sheath in regions immediately adjacent to paranodes, called juxtaparanodes, and along the inner mesaxon within the internode.
Identifier: GO:0045163
Synonyms: clustering of voltage gated potassium channels; clustering of voltage-dependent potassium channels; Kv channel clustering; voltage-gated potassium channel clustering
Parent terms: is a neuronal ion channel clustering
